# motor behavior

Organism: Gallus gallus
Source: Gene Ontology annotations
Aspect: biological process
Evidence codes: IEA electronic annotation

The specific neuromuscular movement of a single organism in response to external or internal stimuli.

Genes annotated directly (3):
- SLC1A1 (solute carrier family 1 member 1): involved in, IEA
- VPS54 (VPS54 subunit of GARP complex): involved in, IEA
- NR3C1 (nuclear receptor subfamily 3 group C member 1): involved in, IEA

Further genes annotated to more specific terms (1):
GRP

Identifier: GO:0061744
Parent terms: is a behavior
Child terms with annotated genes: psychomotor behavior (1)
